Organism: Homo sapiens
Source: miEAA, NPInter precursor

microRNAs (2):
hsa-mir-107, hsa-mir-6838

microRNA set: NONHSAG054399
